Set: Lymphoma, GCB Subtype
Species: Homo sapiens
Database: Enrichr library Elsevier Pathway Collection
Set type: genes taking part in a curated pathway
Resource: http://www.transgene.ru/disease-pathways/

Genes (22):
AKT1, ATR, BAD, BAX, BCL2, BCL2L1, BCL6, CASP9, CDKN2A, CDKN2B, CHEK1, CREBBP, EP300, ING1, MCL1, MDM2, MIR17HG, MTOR, PDPK1, PRDM1, PTEN, TP53
